Organism: Homo sapiens
Source: DisGeNET, all sources
Class: Anatomical Abnormality

Score 0.1 to 0.3 (14):
ATM, CCND1, C1QA, C1R, GYS2, HLA-DRB1, IGH, IRAK1, RB1, SPP1, STAT4, CYFIP2, BTNL2, ANTXR2

Disease: Abnormality of the gastrointestinal tract
UMLS: C4023588
